Organism: Homo sapiens
Source: miEAA, miRPathDB Reactome mature

microRNAs (23):
- hsa-let-7a-5p
- hsa-miR-126-3p
- hsa-miR-1268a
- hsa-miR-140-5p
- hsa-miR-155-5p
- hsa-miR-200b-3p
- hsa-miR-200c-3p
- hsa-miR-218-1-3p
- hsa-miR-223-3p
- hsa-miR-3935
- hsa-miR-424-5p
- hsa-miR-429
- hsa-miR-433-3p
- hsa-miR-4632-3p
- hsa-miR-4643
- hsa-miR-466
- hsa-miR-4789-3p
- hsa-miR-543
- hsa-miR-548b-3p
- hsa-miR-622
- hsa-miR-653-5p
- hsa-miR-6859-3p
- hsa-miR-7109-3p

microRNA set: Signaling by FGFR in disease
